protein kinase binding (GO:0019901)
Caenorhabditis elegans, WormEnrichr library GO Molecular Function GeneRIF Predicted zscore

Set type: genes predicted for the term from their co-expression with genes already linked to it

Genes (200):
abi-1, acs-13, acs-4, aka-1, apx-1, B0511.12, bath-40, bris-1, C01F1.6, C06A1.4, C10G11.6, C25A11.10, C27C12.3, C27D9.1, C32D5.10, C50B6.3, C50E3.5, car-1, cbd-1, cdc-48.1, ced-3, cey-2, cgh-1, chs-1, clk-2,
cnk-1, cpg-1, cpg-2, cye-1, cyld-1, D1044.6, dab-1, daf-18, dagl-2, daz-1, deps-1, dgk-4, dgtr-1, efr-3, egg-1, egg-2, egg-3, egg-6, ehs-1, F13B12.6, F19B10.5, F26F2.7, F31F6.1, F31F6.2, F35G2.1,
F41H10.3, F45F2.10, F53C11.5, F55A11.7, F55A12.5, F56C9.10, gei-17, gfat-2, gla-3, gld-3, gld-4, gldi-2, gldi-3, gldi-5, gln-5, glp-1, gls-1, gon-14, gtbp-1, gyg-2, hpo-40, hrde-1, hxk-1, ikke-1, ima-2,
ing-3, inpp-4B, ints-2, K09E3.7, K12D12.5, kin-4, larp-5, lat-1, lin-36, lin-41, lin-45, lip-1, lotr-1, lst-4, lst-6, M01B12.4, M04F3.5, M106.2, maco-1, mask-1, meg-1, memi-1, memi-2, memi-3, mex-1,
mex-5, mex-6, mip-2, mre-11, mrp-4, mrp-7, mtm-6, nfx-1, nhl-2, nhr-66, nhr-71, nos-1, npp-14, npp-7, npp-9, nte-1, num-1, oma-2, oops-1, osta-3, par-3, parp-1, pdzd-8, perm-1, pgap-1,
pho-5, picc-1, pipp-4P, pod-1, pos-1, ppm-1.A, pqn-20, pqn-59, ptc-1, ptr-2, puf-10, puf-11, puf-3, puf-5, puf-6, puf-7, pup-2, pygl-1, R04D3.3, R119.1, rabx-5, rcor-1, rev-3, ric-7, rict-1,
rme-2, rmh-1, rml-1, rnp-8, rog-1, rskn-1, samp-1, sel-5, skn-1, slfl-5, spn-4, sqv-1, sqv-5, sqv-7, sumv-1, sup-17, supr-1, T05H10.1, T11G6.5, T19B4.5, T23B12.6, T24D1.3, T28B11.1, tcc-1, tdc-1,
trcs-2, ttc-17, uba-1, unc-11, unc-71, usip-1, vab-1, vps-35, W05F2.3, W06B4.1, wago-1, wdr-5.3, wee-1.3, xnd-1, Y41D4B.4, Y49G5B.1, Y50D7A.8, Y56A3A.16, Y59A8B.21, zfp-1, zif-1, ZK524.4, ZK688.5, zyg-11, zyg-9
